# Autosomal recessive Kenny-Caffey syndrome ORPHA:93324

Organism: Homo sapiens
Source: Enrichr library Orphanet Augmented 2021
Set type: genes associated with a disease
Resource: http://www.orphadata.org/

Genes (101):
UTP14A DCUN1D5 RFC5 CCDC43 FARSB IARS2 ABCE1 CHCHD3 COQ3 CCT8 NDC1 DONSON RFC3 LIN9 CCT4 RAD54B WDHD1 MRPL45 FH DRG1 HSPD1 ALG8 GEMIN5 CCT6A EIF2S1
GMNN PSMG1 RPF2 NDUFAF2 C5orf34 TARS1 NOL10 UBE2T STIP1 DSCC1 NPM1 TTC27 DDX1 DLAT LRPPRC SPDL1 ACTL6A KNSTRN RARS1 MRPL39 IMMT CCT7 PSMD14 MTIF2 INTS13
PUS7 PAK1IP1 CCT3 TFB2M RAN CCT5 CPSF3 CSE1L MTERF3 ILF2 GLO1 NUDCD1 SAAL1 CCNB1 CCT2 TIMM23 PA2G4 NIF3L1 C1QBP ZC3HC1 GARS1 XPO5 OIP5 GART PPIL1
HSPA9 PSMD1 PRMT5 INTS7 DARS2 CDC23 MTX2 MRPS9 ORC3 CENPQ METAP2 AIMP2 ZWILCH PDCD5 TBCE RFC4 TSR1 XPOT IARS1 ZW10 HMMR LARS1 SAE1 EPRS1 OLA1
PSMC2
